Organism: Schizosaccharomyces pombe
Source: PomBase single-locus phenotype annotations

Genes whose perturbation gives this phenotype (12):
- bqt4 (integral nuclear inner membrane protein Bqt4): bqt4delta (deletion, microscopy) PMID:29292846
- cdc12 (cytokinetic formin Cdc12): cdc12-4A (amino_acid_mutation, Not assayed or wild type, microscopy) PMID:24115772
- csi1 (protein Csi1): csi1delta (deletion, microscopy) PMID:35354597
- cut12 (protein Cut12): cut12.s11 (amino_acid_mutation, Not assayed or wild type, microscopy) PMID:15917811
- fin1 (NIMA-like serine/threonine protein kinase Fin1): fin1delta (deletion, microscopy) PMID:11927555
- kms2 (protein Kms2): kms2+ (wild_type, Knockdown, microscopy) PMID:24963130
- lem2 (LEM domain nuclear inner membrane protein Heh1/Lem2): lem2delta200-307 (partial_amino_acid_deletion, Not assayed or wild type, Co-immunoprecipitation experiment) PMID:29292846; lem2delta (deletion, microscopy) PMID:35354597; lem2-deltaC (partial_amino_acid_deletion, Ectopic, microscopy) PMID:35354597; 1 more
- nda3 (beta-1 tubulin): nda3-KM311 (amino_acid_mutation, Not assayed or wild type, microscopy) PMID:29742018
- plo1 (Polo kinase Plo1): plo1-S402E (amino_acid_mutation, Not assayed or wild type, microscopy) PMID:15917811
- ppc89 (protein Ppc89): ppc89+ (wild_type, Overexpression, microscopy) PMID:38985524; ppc89-M+C(261-783) (partial_amino_acid_deletion, Overexpression, microscopy) PMID:38985524
- sid2 (serine/threonine protein kinase (NDR family) Sid2): sid2-250 (amino_acid_mutation, Not assayed or wild type, microscopy) PMID:16325501
- wis1 (mitogen-activated protein kinase kinase Wis1): wis1-DD (amino_acid_mutation, Not assayed or wild type, microscopy) PMID:15917811

Further genes annotated to more specific terms (2):
- byr4 (two-component GAP Byr4)
- dnt1 (nucleolar protein Dnt1)

Phenotype: increased protein localization to mitotic spindle pole body
A cell phenotype observed in the vegetative growth phase of the life cycle in which the localization of a protein to the mitotic spindle pole body is increased.
Identifier: FYPO:0002969
Synonyms: increased protein localisation to mitotic spindle pole body; increased protein localization to mitotic SPB; increased protein localization to spindle pole body during vegetative growth
Parent terms: is a abnormal protein localization to mitotic spindle pole body
Child terms with annotated genes: increased protein localization to mitotic spindle pole body during metaphase (3)
